Compound: VOCLOSPORIN
Species: Homo sapiens
Database: Probes & Drugs

Targets (5):
- CAMLG (calcium modulating ligand): binding agent
- PPP3R2 (protein phosphatase 3 regulatory subunit B, beta): inhibitor
- PPIA (peptidylprolyl isomerase A): binding agent; biochemical pActivity 7.82
- PPP3CA (protein phosphatase 3 catalytic subunit alpha): inhibitor; drug target
- PPP3R1 (protein phosphatase 3 regulatory subunit B, alpha): inhibitor
